regulation of opsonization
Sus scrofa, Gene Ontology annotations

Any process that modulates the frequency, rate or extent of opsonization.

Identifier: GO:1903027
Parent terms: is a regulation of immune effector process; is a regulation of cellular process
Regulates: regulates opsonization
Child terms with annotated genes: positive regulation of opsonization (5)
Aspect: biological process
Evidence codes: IEA electronic annotation

Genes annotated directly (1):
- C4BPB (complement component 4 binding protein beta): involved in, IEA

Further genes annotated to more specific terms (5):
- COLEC10 (collectin subfamily member 10)
- COLEC11 (collectin subfamily member 11)
- FCN2 (ficolin 2)
- MBL2 (mannose binding lectin 2)
- MYO18A (myosin XVIIIA)
